Transcription factor: ZFPM2 (zinc finger protein, FOG family member 2)
Species: Homo sapiens
Database: ChEA3 tissue library, adipose
Content: genes co-expressed with the factor in samples of this tissue

Co-expressed genes (300):
PCM1, TET2, NFIA, USF3, SCAPER, KMT2A, CLIP1, KMT2C, UTRN, RP11-274B21.1, SOX5, PHF3, AAK1, ANKRD36B, ALMS1, SSBP2, WNK1, BRD10, ASH1L, BAZ2B, MBD5, SMAD2, CDON, NHSL2, SEC24B,
FBXL20, GOLGB1, ZNF562, PRRC2C, INSR, MPV17L, YLPM1, ABI2, CNOT4, PIK3C3, BPTF, KAT6B, PRDM2, CYP3A5, MYCBP2, DIAPH2, SPDYE16, NFIB, PCDH9, ERC1, QSER1, CCDC30, GATAD2B, AFF1, CHD6,
ATXN7, ABCC9, SMARCA2, MAML2, BDP1, CAPS2, ZNF347, VPS13B, EYS, CFLAR, POU2F1, NIPBL, UBN2, SHPRH, KCNB1, NCOA1, RDH16, RUNX1T1, ZNF264, TUT4, CDC42BPA, GAB1, FGF13, NOPCHAP1, AGO3,
RBM28, MDM4, CNTLN, CCDC171, SCAND2P, KAT6A, PPP1R12B, PHC3, PLEKHA5, NRDE2, ASB3, EXPH5, SPEN, KLRD1, CLASP1, NHS, TPR, ZNF91, MLLT10, TJP1, AFG2A, GIGYF2, ZNF471, ZFHX4, ALG11,
PATJ, ZNF236, TTC34, CLASP2, AKAP9, RPAP2, AP4S1, ELK4, SHC4, NIN, GALR1, BOD1L1, EFHC1, ZNF7, RP11-124L9.2, BRAF, ZNF493, CREBBP, USP8, EP300, NFX1, SPEF2, PTPN3, POTEC, CWF19L2,
PEAK1, CYB5R5, FBXL2, PLCB1, TNRC6C, ZNF292, C4BPB, CFAP251, ZNF280D, HECTD4, HELZ, TTC7B, PATE4, KANSL1L, SLFN12L, GABPB2, ZSCAN30, CEP112, KANSL1, PCDHB13, FAM228B, ZBTB37, AC008072.1, PLEKHM3, LPP,
CDKL5, RPS6KA5, NCOA6, INTU, SYNE2, REL, MTRFR, LYST, TULP4, AKR1B15, ZNF431, CAMK1D, FIGN, CCDC125, GOLGA4, ZNF814, KALRN, NUP214, HYPK, CPLANE1, SSTR2, EPB41L4A, TNRC6B, ZC3H14, MCM9,
CYB5R4, EPC1, MAML3, CMSS1, IGSF10, KMT2E, KIAA1328, RSF1, ODF2L, DMD, CCDC122, GARNL3, GADL1, CFAP69, RNF152, TEX9, TSEN2, CRYBG3, GOLGA8R, HIVEP1, MLH3, ERVW-1, MYORG, DPY19L2P2, NBPF9,
ARID1B, ZNF791, S100PBP, ADRA1A, ZNF407, PAXIP1, RP11-455G16.1, CHD9, CEACAM1, HYKK, ZNF670-ZNF695, KIR3DX1, TAF8, INO80D, TACC2, ACSM2A, AC073333.1, NF1, ATF7IP, TFDP2, MAGI2, ANKRD36BP2, ZNF891, MIPOL1, PDE6A,
SECISBP2, DRC8, DIP2C-AS1, ZNF429, ARHGEF12, PGM5P2, XRN1, SPINK9, AC090094.1, BLTP1, FAM241A, ZNF519, FAM47E, SYNRG, ZNF704, R3HDM1, MYLK3, STK3, INO80C, ZNF585B, SFT2D2, THSD7A, TCAF2, ADCY2, ZNF462,
RPRD2, DENND2C, BLOC1S6, SCAI, MRTFB, FRK, B4GALNT2, TCEANC2, SIN3A, CSPG4P12, BCAS3, ATP10B, ZNF746, ZNF141, ATP11A, SAR1B, C2CD3, WHAMMP3, SERINC5, LONRF2, RASEF, KYNU, METTL21A, ZEB2, AK9,
WDPCP, UNC80, PARD3B, TPH2, SPECC1, CCDC144A, ITSN1, RP11-188C12.2, XRCC2, CTD-2554C21.2, PRDM5, ZNF208, PCDHB11, ATXN2, OLA1P3, SLC1A6, LCLAT1, RP11-536C10.3, ZNF713, ZBTB8A, ZNF609, ZNF587, BRWD3, HERC1, CBX5
